# Central Nervous System Viral Diseases

Organism: Homo sapiens
Source: Rat Genome Database disease ontology annotations
Evidence codes: ISO sequence orthology

Viral infections of the brain, spinal cord, meninges, or perimeningeal spaces.

Genes annotated directly (3):
- GRIA1 (glutamate ionotropic receptor AMPA type subunit 1): ISO PMID:19660546
- GRIN2A (glutamate ionotropic receptor NMDA type subunit 2A): ISO PMID:19660546
- PLAT (plasminogen activator, tissue type): ISO PMID:19279110

Further genes annotated to more specific terms (81):
ACE, ADRB2, AIF1, APOE, APP, AQP4, BACE1, BECN1, CALCA, CALCR, CAMK2N1, CCR1, CCR2, CCR5, CD274, CD40, CD40LG, CD68, CDK5, CLEC12A, CNP, CX3CR1, CXCL8, E2F1, FCGR3A,
FCGR3B, GDNF, IDO1, IFIH1, IFNAR1, IFNGR1, IFNL1, IL21R, IL33, IL33R, INA, IRF3, IRF5, IRF7, IRF9, ITGAM, KIR3DS1, LCN2, LTA, MAVS, MFN1, MMP2, MMP9, NCR1, NDUFA8,
NEFL, NFKB1, NFKB2, OLIG2, OPRM1, PALB2, PDCD1, RFC1, RIGI, RIPK3, RNASEL, S100B, SELP, SNORA31, STAT1, STAT2, STAT4, STING1, TBK1, TCF20, TICAM1, TLR2, TLR3, TLR4, TLR9,
TRAF3, TREM2, TYROBP, UNC93B1, VWF, WAS

Identifier: DOID:9003736
Synonyms: Central Nervous System Viral Infections; Viral CNS Infection; Viral CNS Infections
Parent terms: is a Central Nervous System Infections; is a viral infectious disease
Child terms with annotated genes: limbic encephalitis (1); viral meningitis (16); meningoencephalitis (8); viral encephalitis (61)
